Organism: Danio rerio
Source: Alliance of Genome Resources disease annotations
Evidence codes: IEA electronic annotation

Associated genes (1):
- col6a3 (collagen, type VI, alpha 3): implicated via orthology, IEA based on COL6A3 (Hsa)

Disease: Ullrich congenital muscular dystrophy 1C
An Ullrich congenital muscular dystrophy characterized by generalized muscle weakness and striking hypermobility of distal joints in conjunction with variable contractures of more proximal joints and normal intelligence that has material basis in homozygous or heterozygous mutation in the COL6A3 gene on chromosome 2q37.
Identifier: DOID:0060943
Synonyms: UCMD1C
Parent terms: is a Ullrich congenital muscular dystrophy
